FMN binding
Macaca mulatta, Gene Ontology annotations

Binding to flavin mono nucleotide. Flavin mono nucleotide (FMN) is the coenzyme or the prosthetic group of various flavoprotein oxidoreductase enzymes.

Identifier: GO:0010181
Synonyms: flavin mononucleotide binding
Parent terms: is a ribonucleotide binding; is a anion binding
Aspect: molecular function
Evidence codes: IBA biological aspect of ancestor; IEA electronic annotation

Genes annotated directly (6):
- MTRR (5-methyltetrahydrofolate-homocysteine methyltransferase reductase): enables, IEA; IBA
- NDOR1 (NADPH dependent diflavin oxidoreductase 1): enables, IEA; IBA
- NOS1 (nitric oxide synthase 1): enables, IEA; IBA
- NOS2 (nitric oxide synthase 2): enables, IBA; IEA
- NOS3 (nitric oxide synthase 3): enables, IBA; IEA
- POR (cytochrome p450 oxidoreductase): enables, IBA; IEA

Genes annotated directly: enables, IEA (7):
- HAO1 (hydroxyacid oxidase 1)
- PNPO (pyridoxamine 5'-phosphate oxidase)
- HAO2 (hydroxyacid oxidase 2)
- LOC703026 (S-adenosyl-L-methionine-dependent tRNA 4-demethylwyosine synthase TYW1)
- NDUFV1 (NADH:ubiquinone oxidoreductase core subunit V1)
- IYD (iodotyrosine deiodinase)
- DUS2 (dihydrouridine synthase 2)
